glycogen cell
Homo sapiens, Harmonizome dataset TISSUES Text-mining Tissue Protein Expression Evidence Scores

The junctional zone of the mouse placenta consists of two main trophoblast populations, spongiotrophoblasts and glycogen cells (GCs), but the development and function of both cell types are unknown. (BRENDA Tissue and Enzyme Source Ontology, BTO_0005403)

Set type: tissue
Association: protein-tissue associations from automated text-mining of biomedical literature
Measurement: association by text-mining

Genes (56):
- PCDH12 (protocadherin 12)
- WDFY1 (WD repeat and FYVE domain containing 1)
- ASCL2 (achaete-scute family bHLH transcription factor 2)
- GJB3 (gap junction protein beta 3)
- GPRC5B (G protein-coupled receptor class C group 5 member B)
- GJB5 (gap junction protein beta 5)
- PHLDA2 (pleckstrin homology like domain family A member 2)
- GYS1 (glycogen synthase 1)
- CPD (carboxypeptidase D)
- GCM1 (GCM transcription factor 1)
- IGF2 (insulin like growth factor 2)
- ESRRB (estrogen related receptor beta)
- CITED2 (Cbp/p300 interacting transactivator with ED-rich tail 2)
- GBE1 (1,4-alpha-glucan branching enzyme 1)
- DYNC1I2 (dynein cytoplasmic 1 intermediate chain 2)
- SLC38A2 (solute carrier family 38 member 2)
- UGP2 (UDP-glucose pyrophosphorylase 2)
- AMHR2 (anti-Mullerian hormone receptor type 2)
- PYGB (glycogen phosphorylase B)
- PYGL (glycogen phosphorylase L)
- UNK (unk zinc finger)
- PYGM (glycogen phosphorylase, muscle associated)
- TAP1 (transporter 1, ATP binding cassette subfamily B member)
- CSH1 (chorionic somatomammotropin hormone 1)
- CSH2 (chorionic somatomammotropin hormone 2)
- S100A6 (S100 calcium binding protein A6)
- MCM7 (minichromosome maintenance complex component 7)
- IGFBP6 (insulin like growth factor binding protein 6)
- ITGAV (integrin subunit alpha V)
- TNS1 (tensin 1)
- IGFBP1 (insulin like growth factor binding protein 1)
- CPE (carboxypeptidase E)
- AHR (aryl hydrocarbon receptor)
- CDKN1C (cyclin dependent kinase inhibitor 1C)
- HAND1 (heart and neural crest derivatives expressed 1)
- XDH (xanthine dehydrogenase)
- H3-7 (H3.7 histone (putative))
- H3-3B (H3.3 histone B)
- H3-3A (H3.3 histone A)
- IGF2R (insulin like growth factor 2 receptor)
- CYP1A1 (cytochrome P450 family 1 subfamily A member 1)
- KDR (kinase insert domain receptor)
- ID1 (inhibitor of DNA binding 1)
- IGFBP3 (insulin like growth factor binding protein 3)
- PGF (placental growth factor)
- FLT1 (fms related receptor tyrosine kinase 1)
- VEGFA (vascular endothelial growth factor A)
- PTEN (phosphatase and tensin homolog)
- FOXO1 (forkhead box O1)
- MCAM (melanoma cell adhesion molecule)
- DNTT (DNA nucleotidylexotransferase)
- CD24 (CD24 molecule)
- SERPINB1 (serpin family B member 1)
- GSK3B (glycogen synthase kinase 3 beta)
- DCN (decorin)
- SOCS3 (suppressor of cytokine signaling 3)
